# Progenitor cell, Yolk sac

Organism: Homo sapiens
Source: CellMarker 2.0
Tissue: Yolk sac
Condition: normal

Marker genes (1):
- SPINK1 (serine peptidase inhibitor Kazal type 1): experiment (PMID 32614947)

Cell Ontology: CL:0011026
Papers: Single-cell analyses and machine learning define hematopoietic progenitor and HSC-like cells derived from human PSCs. Blood 2020 (PMID 32614947)
